Organism: Drosophila melanogaster
Source: Alliance of Genome Resources disease annotations
Evidence codes: IEA electronic annotation

Associated genes (4):
- alpha-Spec (alpha Spectrin): implicated via orthology, IEA based on SPTA1 (Hsa)
- cora (coracle): implicated via orthology, IEA based on EPB41 (Hsa), Epb41 (Mmu) | marker via orthology, IEA based on EPB41 (Hsa)
- beta-Spec (beta Spectrin): implicated via orthology, IEA based on SPTB (Hsa)
- Ae2 (Anion exchanger 2): marker via orthology, IEA based on SLC4A1 (Hsa)

Further genes annotated to more specific terms (1):
CG5902

Disease: hereditary elliptocytosis
A hematopoietic system disease characterized by oval or elliptical red blood cells, slight or absent hemolysis with little or no anemia; splenomegaly is often present.
Identifier: DOID:2373
Synonyms: congenital elliptocytosis; hereditary elliptocytoses; hereditary ovalocytosis; ovalocytosis
Parent terms: is a congenital hemolytic anemia
Child terms with annotated genes: hereditary pyropoikilocytosis (1); midface hypoplasia, hearing impairment, elliptocytosis, and nephrocalcinosis (1)
